Organism: Homo sapiens
Source: Harmonizome dataset CTD Gene-Chemical Interactions
Set type: chemical
Association: gene-chemical associations by manual literature curation
Measurement: association by literature curation

Genes (8):
- AKT1 (AKT serine/threonine kinase 1)
- TGFB1 (transforming growth factor beta 1)
- MAPK1 (mitogen-activated protein kinase 1)
- TNF (tumor necrosis factor)
- IL6 (interleukin 6)
- MAPK3 (mitogen-activated protein kinase 3)
- MPO (myeloperoxidase)
- ACTA2 (actin alpha 2, smooth muscle)

Gene set: homoorientin
Link: http://ctdbase.org/detail.go?type=chem&acc=C057912
